Organism: Homo sapiens
Source: miEAA, NPInter mature

microRNAs (29):
hsa-miR-106a-3p, hsa-miR-122-3p, hsa-miR-1260a, hsa-miR-1294, hsa-miR-136-3p, hsa-miR-181a-2-3p, hsa-miR-186-3p, hsa-miR-200c-3p, hsa-miR-217-5p, hsa-miR-219a-1-3p, hsa-miR-2276-3p, hsa-miR-3182, hsa-miR-3194-5p, hsa-miR-3201, hsa-miR-4252, hsa-miR-4316, hsa-miR-4329, hsa-miR-452-3p, hsa-miR-4782-3p, hsa-miR-490-3p, hsa-miR-509-3-5p, hsa-miR-509-3p, hsa-miR-513b-5p, hsa-miR-550a-3p, hsa-miR-574-3p,
hsa-miR-593-3p, hsa-miR-595, hsa-miR-659-3p, hsa-miR-6766-3p

microRNA set: BICD1
